Relations of Homo sapiens H6PD in MSigDB transcription factor motif sets, through Pathway Commons

H6PD has its expression controlled by NF1; TCF3; TFDP1.